Disease: Retinal Dystrophies
Species: Homo sapiens
Database: DisGeNET, all sources
UMLS: C0854723
Class: Disease or Syndrome

Score 0.3 or more (8):
- RPE65 (retinoid isomerohydrolase RPE65)
- RPGR (retinitis pigmentosa GTPase regulator)
- RDH12 (retinol dehydrogenase 12)
- RPGRIP1 (RPGR interacting protein 1)
- OTX2 (orthodenticle homeobox 2)
- PRPS1 (phosphoribosyl pyrophosphate synthetase 1)
- FUT5 (fucosyltransferase 5)
- PODNL1 (podocan like 1)

Score 0.1 to 0.3 (140):
ABCA4, CRB1, CDHR1, PRPH2, CEP290, EFEMP1, BEST1, LRAT, AHI1, NMNAT1, GUCA1A, ITM2B, MERTK, LAMA1, CERKL, BMP4, CFAP410, CNGA3, CRX, GUCY2D, KIF11, PDE6B, RBP3, RBP4, RGR,
RLBP1, RP1, USH2A, PROM1, IQCB1, NR2E3, PNPLA6, TTLL5, PRPF31, DRAM2, VPS13B, POC1B, ACO2, ANK1, BBS1, BBS2, CACNA1F, CHM, CNGB1, CNGA1, COL4A1, COX7B, DAG1, FKTN, GRN,
HCCS, LRP2, MYO7A, NPHP1, SIX6, PEX6, PEX10, PGK1, RP2, RS1, SGSH, SLC19A1, CDKL5, TUB, CLRN1, RNF113A, ALMS1, LARGE1, PEX16, KIAA0586, TOPORS, RXYLT1, SLC19A2, POMT1, PRPF8,
SDCCAG8, B4GAT1, CEP164, ZNF423, RPGRIP1L, PHF3, ZFYVE26, ARL2BP, ABHD12, IFT54, NPHP3, INVS, POMT2, IMPG2, PLLP, RDH11, TMEM216, TMEM138, NDUFB11, CNGB3, MKS1, BBS7, RCBTB1, POMGNT1, PEX26,
IFT122, INPP5E, CABP4, HACE1, CC2D2A, WDR19, CDH23, TMEM237, CCDC28B, FKRP, TMEM231, BBS10, CSPP1, PGAP1, ALPK1, COL18A1, MFRP, ADGRV1, FAM161A, POMK, POMGNT2, TUBGCP6, LRRCC1, CEP41, C1QTNF5,
CLRN1-AS1, HGSNAT, B3GALNT2, NIPAL1, CEP120, BBS12, LCA5, KCNV2, ARL13B, ZDHHC24, NPHP4, EYS, PCARE, CRPPA, RNU4ATAC

Score below 0.1, mostly text-mined (71):
PRPH, TST, IFT140, ACBD5, CFAP418, GUCA1B, NRL, PCYT1A, RIMS1, ADH7, ERG, FANCF, GNAT2, GNS, GPER1, GRID2, GUCA2A, HTT, HMX1, HRAS, IDH3B, IL1B, KCNJ13, LAMP2, NPTX2,
RBP1, RHO, RPE, SFRP1, SMARCA4, SOX2, TCP1, USP9X, FZD4, HSD17B6, ABCG2, USH1C, ARPP21, ATF6, NT5C2, LPAR3, AIPL1, IFT81, ADIPOR1, TRNT1, SUCNR1, SLC7A14, LGR6, SRD5A3, DDHD1,
ARL6, RAX2, REEP6, MRGPRX3, MRGPRX4, POC5, GPR151, OXER1, BRAT1, GPRC6A, MRGPRX1, CCDC66, CRB2, VSX2, GDF6, DTHD1, MIR204, VN1R17P, GPR166P, ZNF674, LCA10
